microRNA set: regulation of cell-substrate adhesion (GO:0010810)
Species: Homo sapiens
Database: miEAA, GO Annotations indirect mature

microRNAs (184):
hsa-let-7a-3p, hsa-let-7b-3p, hsa-let-7f-1-3p, hsa-let-7f-2-3p, hsa-miR-1185-1-3p, hsa-miR-1185-2-3p, hsa-miR-1238-3p, hsa-miR-1245a, hsa-miR-1247-3p, hsa-miR-1250-3p, hsa-miR-1264, hsa-miR-1273h-5p, hsa-miR-1277-5p, hsa-miR-1288-5p, hsa-miR-130b-5p, hsa-miR-142-3p, hsa-miR-149-3p, hsa-miR-153-5p, hsa-miR-155-3p, hsa-miR-182-3p, hsa-miR-186-5p, hsa-miR-1908-5p, hsa-miR-190a-3p, hsa-miR-1910-3p, hsa-miR-193b-3p,
hsa-miR-193b-5p, hsa-miR-197-3p, hsa-miR-222-3p, hsa-miR-2276-5p, hsa-miR-297, hsa-miR-302b-5p, hsa-miR-302d-5p, hsa-miR-3074-3p, hsa-miR-30b-3p, hsa-miR-30c-1-3p, hsa-miR-30c-2-3p, hsa-miR-3122, hsa-miR-3170, hsa-miR-3174, hsa-miR-3187-3p, hsa-miR-3190-3p, hsa-miR-32-3p, hsa-miR-324-5p, hsa-miR-329-3p, hsa-miR-33a-3p, hsa-miR-34a-5p, hsa-miR-362-3p, hsa-miR-3622a-3p, hsa-miR-3622b-3p, hsa-miR-3663-5p,
hsa-miR-3672, hsa-miR-3689a-3p, hsa-miR-3689b-3p, hsa-miR-3689c, hsa-miR-3689d, hsa-miR-3714, hsa-miR-371a-5p, hsa-miR-371b-5p, hsa-miR-372-5p, hsa-miR-373-5p, hsa-miR-377-3p, hsa-miR-377-5p, hsa-miR-378a-5p, hsa-miR-382-5p, hsa-miR-3913-5p, hsa-miR-3924, hsa-miR-3941, hsa-miR-3978, hsa-miR-409-3p, hsa-miR-409-5p, hsa-miR-4307, hsa-miR-4433a-3p, hsa-miR-4433a-5p, hsa-miR-4435, hsa-miR-4436b-5p,
hsa-miR-4442, hsa-miR-4454, hsa-miR-4477b, hsa-miR-4505, hsa-miR-450a-1-3p, hsa-miR-4514, hsa-miR-4528, hsa-miR-4537, hsa-miR-4540, hsa-miR-455-3p, hsa-miR-4692, hsa-miR-4695-5p, hsa-miR-4701-5p, hsa-miR-4707-3p, hsa-miR-4716-5p, hsa-miR-4722-5p, hsa-miR-4728-5p, hsa-miR-4729, hsa-miR-4731-5p, hsa-miR-4753-3p, hsa-miR-4755-3p, hsa-miR-4775, hsa-miR-4781-3p, hsa-miR-4785, hsa-miR-4786-5p,
hsa-miR-4787-5p, hsa-miR-4789-3p, hsa-miR-4789-5p, hsa-miR-4799-5p, hsa-miR-485-5p, hsa-miR-486-3p, hsa-miR-495-3p, hsa-miR-5002-5p, hsa-miR-5011-5p, hsa-miR-519d-5p, hsa-miR-548az-5p, hsa-miR-548l, hsa-miR-548n, hsa-miR-548s, hsa-miR-548t-5p, hsa-miR-5580-3p, hsa-miR-567, hsa-miR-5688, hsa-miR-5690, hsa-miR-5694, hsa-miR-570-3p, hsa-miR-5787, hsa-miR-588, hsa-miR-603, hsa-miR-6072,
hsa-miR-6073, hsa-miR-6077, hsa-miR-6079, hsa-miR-6083, hsa-miR-6086, hsa-miR-6131, hsa-miR-6134, hsa-miR-616-5p, hsa-miR-642a-3p, hsa-miR-642a-5p, hsa-miR-642b-3p, hsa-miR-6499-3p, hsa-miR-6509-3p, hsa-miR-6511a-5p, hsa-miR-6513-3p, hsa-miR-6513-5p, hsa-miR-6516-5p, hsa-miR-663a, hsa-miR-665, hsa-miR-670-3p, hsa-miR-6721-5p, hsa-miR-6765-3p, hsa-miR-6768-5p, hsa-miR-6779-5p, hsa-miR-6780a-5p,
hsa-miR-6785-5p, hsa-miR-6787-5p, hsa-miR-6788-5p, hsa-miR-6790-3p, hsa-miR-6799-5p, hsa-miR-6807-5p, hsa-miR-6821-3p, hsa-miR-6838-3p, hsa-miR-6840-3p, hsa-miR-6843-3p, hsa-miR-6848-3p, hsa-miR-6851-5p, hsa-miR-6855-5p, hsa-miR-6864-3p, hsa-miR-6883-5p, hsa-miR-6884-5p, hsa-miR-6890-5p, hsa-miR-6891-3p, hsa-miR-6892-3p, hsa-miR-6892-5p, hsa-miR-7-5p, hsa-miR-7106-5p, hsa-miR-7162-3p, hsa-miR-744-5p, hsa-miR-769-5p,
hsa-miR-7847-3p, hsa-miR-7856-5p, hsa-miR-7977, hsa-miR-8079, hsa-miR-8485, hsa-miR-887-5p, hsa-miR-890, hsa-miR-921, hsa-miR-98-3p
